Factor: ZNF701 (zinc finger protein 701) (part 2 of 2)
Species: Homo sapiens
Database: GTRD 20.06
Method: at least one ChIP-seq meta-cluster of the factor in the promoter, -1000 to +100 bp from the transcription start site

Bound genes, continued:
IP6K2, IPO11, IPO4, IQANK1, IQCK, IQSEC1, IRF2BP2, IRF2BPL, IRF9, IRX2, IRX4, IRX5, ISG15, ISLR2, IST1, ITFG2-AS1, ITGA3, ITGAX, ITGB1, ITGB1-DT, ITGB2, ITGB5, ITGB8, ITPR1, ITPR1-DT,
ITPRIP, ITSN1, JADE3, JARID2, JARID2-AS1, JDP2, JMJD4, JPX, JRK, JRKL, JUN, JUND, JUP, KANK2, KANSL1, KANSL3, KAT5, KAT6A, KATNBL1, KBTBD4, KBTBD6, KBTBD6-DT, KBTBD7, KCNC3, KCNG3,
KCNIP2, KCNIP2-AS1, KCNJ11, KCNK1, KCNV1, KCTD11, KCTD13, KCTD3, KCTD9, KDF1, KDM1A, KDM1B, KDM2A, KDM2B, KDM3A, KDM3B, KDM5A, KDM5B, KDM5C, KEAP1, KIAA0586, KIAA0753, KIAA1143, KIAA1217, KIF15,
KIF16B, KIF23-AS1, KIF2C, KIZ, KLC2, KLF11, KLF3, KLF4, KLHDC2, KLHDC8A, KLHL20, KLHL27, KLK13, KLK6, KMT2A, KMT2C, KMT2D, KMT5A, KMT5B, KNOP1, KPNB1, KPNB1-DT, KRABD3, KRAS, KREMEN2,
KRT15, KRT18, KRT23, KRT4, KRT7, KRT7-AS, KRT8, KRT80, KRTAP3-1, KRTCAP2, KRTDAP, KYAT1, LACC1, LACTB2, LAMA3, LAMB3, LAMP1, LAMTOR5, LAMTOR5-AS1, LARS1, LARS2, LAS1L, LBX1-AS1, LCEP1, LCK,
LDHD, LEO1, LFNG, LGALS8, LHFPL2, LHX2, LHX6, LIMA1, LIMD1, LIN7C, LINC00216, LINC00240, LINC00467, LINC00471, LINC00536, LINC00680, LINC00853, LINC00879, LINC00898, LINC00921, LINC00957, LINC01016, LINC01116, LINC01117, LINC01159,
LINC01168, LINC01252, LINC01275, LINC01359, LINC01484, LINC01555, LINC01569, LINC01623, LINC01767, LINC01775, LINC01844, LINC01978, LINC02015, LINC02028, LINC02130, LINC02243, LINC02343, LINC02408, LINC02464, LINC02518, LINC02532, LINC02569, LINC02593, LINC02615, LINC02620,
LINC02652, LINC02777, LINC02862, LINC02889, LINC02950, LINC03146, LIPA, LIPT1, LIPT2, LIPT2-AS1, LIX1L-AS1, LLGL2, LMAN2, LMBR1, LMNA, LMNB1, LMNB1-DT, LMO4, LMX1B, LMX1B-DT, LNPEP, LOC100129554, LOC100130612, LOC100130801, LOC100506405,
LOC100507250, LOC101926907, LOC101927702, LOC101927793, LOC101929408, LOC101929657, LOC105369728, LOC105370024, LOC105370047, LOC105370103, LOC105370777, LOC105371062, LOC105372165, LOC105372295, LOC105372480, LOC105372710, LOC105372988, LOC105373888, LOC105373974, LOC105379109, LOC107984643, LOC107986951, LOC112268270, LOC122526780, LOC124900192,
LOC124900193, LOC124900275, LOC124900414, LOC124901355, LOC124902769, LOC124903629, LOC124903956, LOC124904048, LOC124905119, LOC124909376, LOC127814295, LOC646012, LOC730098, LONP2, LOXL1-AS1, LRATD1, LRATD2, LRCH1, LRCH4, LRFN2, LRFN4, LRIG3, LRP3, LRRC1, LRRC27,
LRRC37A3, LRRC37A5P, LRRC37A6P, LRRC46, LRRC56, LRRC59, LRRC8B, LRRC8E, LRRFIP1, LRRIQ3, LRSAM1, LSG1, LSM14B, LSS, LTBP4, LTBR, LTO1, LUC7L2, LYPD3, LYRM9, LYSMD1, LYSMD3, LZIC, LZTFL1, MAB21L3,
MACC1, MACIR, MACROD1, MAD2L1BP, MAF1, MAFB, MAFK, MAG, MALAT1, MALL, MAML3, MAN1A2, MAN2A2, MANEAL, MAOB, MAP1LC3B, MAP1S, MAP2K5, MAP2K5-DT, MAP3K1, MAP3K11, MAP3K13, MAP3K3, MAP3K5, MAP7,
MAP7-AS1, MAPK1, MAPK10, MAPK14, MAPK6, MAPK6-DT, MAPK8, MAPT, MARCHF10, MARCHF10-DT, MARCHF5, MARCHF7, MARK4, MARS1, MASTL, MATCAP2, MATR3, MAVS, MAZ, MB, MB21D2, MBD5, MBD6, MBLAC1, MBLAC2,
MBOAT1, MBTPS2, MCAT, MCCC1, MCCC2, MCEE, MCF2L2, MCM10, MCM3, MCM3AP-AS1, MCM7, MCMDC2, MCOLN3, MCRIP2, MCTS1, MDC1, MDH1, MDH2, MDM2, MDN1, MDP1, ME1, MEAF6, MED12L, MED13,
MED14, MED18, MED20, MED22, MED23, MED4, MEF2C-AS1, MELTF-AS1, MEMO1, MEPCE, MEST, MET, METAP1D, METAP2, METTL1, METTL15, METTL18, METTL25, METTL26, METTL2A, METTL9, MFAP4, MFF, MFF-DT, MFN1,
MFN2, MFSD8, MGME1, MGP, MGRN1, MICA, MICAL1, MICU1, MIDEAS, MIDN, MIF4GD, MIF4GD-DT, MIGA1, MINCR, MIOS, MIOX, MIPEPP3, MIR1238, MIR1302-3, MIR153-1, MIR155HG, MIR200CHG, MIR203A, MIR22HG, MIR3188,
MIR3189, MIR3613, MIR375, MIR3928, MIR4251, MIR4259, MIR4314, MIR4453HG, MIR4470, MIR4513, MIR4515, MIR4519, MIR4530, MIR4733HG, MIR5091, MIR5093, MIR5188, MIR5684, MIR5700, MIR6775, MIR6853, MIR759, MIR762HG, MIR9-3HG, MISFA,
MITD1, MIX23, MLPH, MLST8, MLXIP, MMADHC, MME, MMP16, MMUT, MN1, MNAT1, MNMIP1, MNT, MOB3C, MOB4, MOCS2, MOCS2-DT, MORF4L1, MORN1, MOV10, MPHOSPH10, MPIG6B, MPLKIP, MPRIP, MPZL2,
MRFAP1L1, MRM3, MROH6, MRPL1, MRPL10, MRPL12, MRPL15, MRPL16, MRPL18, MRPL19, MRPL21, MRPL24, MRPL3, MRPL30, MRPL35, MRPL36, MRPL38, MRPL39, MRPL40, MRPL46, MRPL55, MRPL58, MRPL9, MRPS18C, MRPS2,
MRPS23, MRPS31, MRPS31P5, MRTFB, MSRB2, MTA1, MTA2, MTAP, MTDH, MTERF1, MTERF4, MTF2, MTHFD2, MTIF2, MTLN, MTMR9, MTMR9LP, MTRES1, MUC5B, MUS81, MVP, MYADM, MYCBP2, MYCL, MYD88,
MYEOV, MYL12-AS1, MYL12B, MYO15A, MYO18A, MYO1C, MYORG, MYPOP, MZT2A, N4BP2L1, N4BP3, NAA20, NAALADL2, NAB1, NAB2, NACA4P, NACC1, NADK, NAGK, NAMPT, NAMPT-AS1, NANOS3, NAPA, NAPG, NAT10,
NBAS, NBN, NBPF12, NCAM2, NCBP1, NCBP3, NCF4-AS1, NCKAP5-AS2, NCOA3, NCOA4, NDRG1, NDST2, NDUFA12, NDUFA7, NDUFA9, NDUFAB1, NDUFAF1, NDUFAF3, NDUFAF5, NDUFB6, NDUFB7, NDUFS3, NDUFS4, NDUFS7, NDUFV2-AS1,
NDUFV3, NEBL, NECAP2, NECTIN2, NECTIN4, NEDD4L, NEK5, NEMF, NEMP1, NEMP2, NEMP2-DT, NEO1, NEU1, NEURL1B, NFATC2, NFE2L1, NFE2L2, NFIA, NFIB, NFKBIA, NFKBIZ, NFXL1, NHEJ1, NHERF2, NHLRC3,
NHSL1, NIBAN2, NINJ1, NINL, NIP7, NIPSNAP1, NKAIN4, NKAP, NKILA, NKTR, NMB, NME1, NME1-NME2, NMI, NMNAT1, NMRAL1, NMT1, NOC3L, NOL11, NOL3, NOL7, NOL8, NOP16, NORAD, NOSIP,
NOXA1, NPAS1, NPDC1, NPLOC4, NPPB, NR1D1, NR1D2, NR1H2, NR1H3, NR2C1, NR2C2, NR2F2, NRAV, NRCAM, NRG2, NRGN, NRP1, NSD3, NSFL1C, NSG2, NSL1, NSUN5, NSUN6, NT5DC3, NTAN1,
NTHL1, NTM-AS3, NUCB2, NUDCD1, NUDT3, NUF2, NUFIP2, NUP107, NUP153, NUP188, NUP205, NUP43, NUP54, NUS1, NUTF2, NVL, NXN, NYAP1, OASL, OAZ2, OAZ3, OBSL1, OCLN, ODAD1, OGA,
OLFM1, OLFM2, OLMALINC, OLR1, OPA1, OR7E14P, ORAI1, ORC4, ORC5, OSBP2, OSBPL10, OSBPL1A, OSER1, OSER1-DT, OSGIN2, OTUB1, OTUD1, OTUD3, OTUD7B, OVOL1, OVOL2, OXR1, P3H2, P3H2-AS1, P4HA1,
P4HTM, PA2G4, PABPC4L, PAK1, PAK4, PALM2, PALS1, PANK2, PANK4, PAQR4, PARL, PARN, PARP14, PARP6, PATZ1, PAWRP1, PAXBP1, PBDC1, PBK, PBX1, PCBD2, PCBP2, PCDH1, PCDH8, PCED1B,
PCGEM1, PCLAF, PCNA, PCNT, PCYT1A, PDCD6, PDCL, PDCL3, PDE1B, PDE4DIP, PDE6D, PDE8A, PDGFB, PDLIM2, PDSS1, PDSS2, PDXDC1, PDXK, PDZD2, PDZD7, PDZK1, PELATON, PEMT, PER2, PEX11B,
PEX13, PEX14, PEX26, PEX3, PEX39, PFDN4, PFDN5, PFN2, PFN4, PGBD4, PGD, PGLYRP2, PGM2, PGR, PHC1, PHKA1, PHKG2, PHLDA1, PHLPP2, PIAS4, PIERCE1, PIGB, PIGBOS1, PIGG, PIGL,
PIGO, PIGQ, PIK3R1, PIKFYVE, PIM1, PIMREG, PIP5K1B, PIP5KL1, PISD, PITPNM1, PITPNM2, PJVK, PKD1L2, PKMYT1, PKN3, PKP3, PKP4, PKP4-AS1, PLA2G15, PLA2G4B, PLAC1, PLAUR, PLBD2, PLCB4, PLCXD1,
PLD1, PLD3, PLEC, PLEKHA4, PLEKHA6, PLEKHA8P1, PLEKHB1, PLEKHG2, PLEKHH3, PLEKHM3, PLEKHO2, PLK2, PLK3, PLS1, PLXNB1, PLXNB2, PMAIP1, PMEPA1, PNKD, PNLIPRP1, PNPLA1, PNRC2, POC1A, POFUT3, POGZ,
POLD3, POLDIP2, POLDIP3, POLE, POLE3, POLE4, POLG, POLG-DT, POLM, POLR1G, POLR1H, POLR1HASP, POLR2D, POLR2I, POLR2J3-UPK3BL2, POLR2J4, POLR2M, POLR3B, POLR3C, POLR3G, POU2F3, PPARD, PPDPF, PPFIA3, PPIB,
PPIP5K2, PPL, PPM1A, PPM1D, PPM1H, PPM1L, PPP1R12C, PPP1R13L, PPP1R15B, PPP1R21, PPP1R26, PPP1R9B, PPP2R2D, PPP2R5A, PPP3CB, PPP3CB-AS1, PPP3R1, PPP4R3A, PPP4R3B, PPP4R3B-DT, PPP6C, PPP6R1, PPP6R3, PRADC1, PRANCR,
PRDX1, PRECSIT, PRELID2, PRELID3A, PRICKLE4, PRIM1, PRKAG1, PRKCD, PRKCE, PRKCH, PRKRA, PRKRIP1, PRLR, PROM2, PROSER1, PROSER2, PRPF18, PRPF3, PRPF4, PRPSAP1, PRPSAP2, PRR13, PRR14L, PRR15, PRR15L,
PRR3, PRRG2, PRRT1B, PRRT2, PRSS22, PRSS23, PRSS27, PRSS35, PRUNE2, PRXL2C, PSAPL1, PSCA, PSD2-AS1, PSD4, PSMA1, PSMA3-AS1, PSMB6, PSMB7, PSMC1, PSMC2, PSMD11, PSMD12, PSMD13, PSMD3, PSMD6,
PSMD9, PSMF1, PSMG3, PSORS1C1, PTBP3, PTCD1, PTCH1, PTDSS2, PTGER2, PTGES2, PTGES2-DT, PTGES3, PTK6, PTMA, PTMS, PTP4A1, PTP4A2, PTPN23, PTPN23-DT, PTPN4, PTPN7, PTPRH, PTRH1, PTRH2, PUM1,
PURA, PUS1, PUS10, PXMP2, PXN-AS1, PYROXD2, QRICH1, RAB11A, RAB11FIP1, RAB18, RAB20, RAB25, RAB26, RAB27A, RAB2A, RAB2B, RAB3C, RAB3D, RAB3IP, RAB3IP-DT, RAB5IF, RAB6B, RAB7B, RAB8A, RABAC1,
RABEP1, RABEP2, RABGAP1L, RABGAP1L-DT, RAC1, RAD1, RAD21, RAD21-AS1, RAD23B, RAD50, RAD52, RAD9B, RAF1, RAG1, RALA, RALGDS, RANBP1, RANBP2, RARA, RARG, RARS1, RASAL2, RASAL2-AS1, RASGEF1C, RASSF1,
RASSF1-AS1, RASSF5, RBBP5, RBBP7, RBBP8, RBBP8NL, RBFA, RBIS, RBL1, RBL2, RBM15, RBM15B, RBM17, RBM19, RBM22, RBM25, RBM27, RBM27-POU4F3, RBM28, RBM39, RBM45, RBM47, RBM8A, RBMX, RBPJ,
RC3H2, RDH10-AS1, RDH11, RDH13, RECQL5, RELT, REPIN1, REPS1, RER1, RETREG1, RETSAT, REV1, REX1BD, REXO4, RFC5, RFX3, RFXANK, RGCC, RGS20, RGS3, RGS5, RGS9, RHOBTB2, RHOBTB3, RHOC,
RHOD, RHOF, RHOT1, RHPN2, RIBC2, RIC8B, RICTOR, RIMKLB, RING1, RINT1, RIOX1, RLF, RMDN2, RMND1, RMND5B, RMP24, RMRP, RN7SL2, RN7SL211P, RN7SL3, RN7SL521P, RN7SL688P, RNA5SP152, RNA5SP21, RNA5SP304,
RNF103, RNF103-CHMP3, RNF113A, RNF115, RNF145, RNF168, RNF185, RNF19A, RNF207, RNF212, RNF216, RNF216P1, RNF224, RNF32, RNF32-DT, RNF39, RNF43, RNPS1, RNU4-2, RNU5B-1, RNU6-1013P, RNU6-1105P, RNU6-197P, RNU6-563P, RNU6-826P,
RNU6-925P, RNU6-993P, RNU7-140P, RNU7-27P, RNVU1-14, RNVU1-15, RNVU1-19, RNVU1-27, RNVU1-31, RNVU1-6, RO60, ROR2, RPA3, RPEL1, RPGR, RPL10, RPL10A, RPL12, RPL14, RPL18, RPL22, RPL26, RPL27A, RPL29, RPL31,
RPL32P3, RPL32P30, RPL35, RPL36, RPL36A, RPL36A-HNRNPH2, RPL36AP21, RPL37, RPL38, RPL39L, RPL5, RPL5P7, RPL7A, RPLP0, RPP14, RPP38, RPP38-DT, RPS12, RPS15, RPS16, RPS17, RPS18, RPS20, RPS20P25, RPS20P28,
RPS20P29, RPS26, RPS28, RPS29, RPS3, RPS3A, RPS7, RPS8, RPSAP31, RPTOR, RRAGC, RRAGC-DT, RRAS, RRM2B, RRN3, RRP15, RRP8, RRS1, RRS1-DT, RSBN1, RSRC1, RTF2, RTKN, RTN4RL1, RTRAF,
RTTN, RUBCN, RUFY1, RUVBL1, RWDD1, RXRA, S100A10, S100A11, S100A16, S100A2, SAAL1, SAC3D1, SACK1A, SAE1, SALL2, SALL4, SAMD11, SAMD4A, SAR1B, SAT2, SATB2, SBDSP1, SBK2, SCAANT1, SCAF1,
SCAND1, SCAP, SCARNA2, SCFD1, SCGB1D2, SCN4B, SCN7A, SCN8A, SCNN1A, SCO2, SCP2, SCRIB, SCRN2, SCYL2, SDAD1, SDHAF1, SDHAP3, SDR16C5, SEC11A, SEC13, SEC14L1, SEC22B, SEC22C, SEC31A, SECISBP2,
SECISBP2L, SEH1L, SELENBP1, SELENOH, SELENOM, SEMA3B, SEMA3C, SEMA3F, SEMA4B, SEMA4D, SEMA5B, SEMA6A, SENP7, SEPSECS, SEPTIN1, SEPTIN10, SEPTIN2, SERAC1, SERINC4, SERPINB1, SERPINB8, SERTAD2, SERTAD3, SERTAD3-AS1, SETD1A,
SETD3, SETD5, SETDB1, SF3A3, SF3B6, SFI1, SFR1, SFXN3, SFXN5, SGCA, SGK1, SGK3, SGMS2, SH2B1, SH2B2, SH2D4A, SH3BP2, SH3BP5, SH3D19, SH3GL1, SH3RF1, SH3TC1, SH3YL1, SHANK2, SHARPIN,
SHBG, SHCBP1L, SHKBP1, SHOC1, SHOC2, SHOX2, SIAH2, SIL1, SIN3A, SIPA1L1-AS1, SIRPA, SIRT1, SIRT3, SIRT6, SIVA1, SKIL, SLC11A2, SLC15A3, SLC16A14, SLC16A2, SLC16A3, SLC16A6, SLC17A7, SLC19A1, SLC1A5,
SLC24A1, SLC24A3, SLC25A13, SLC25A18, SLC25A32, SLC25A36, SLC25A51, SLC27A2, SLC27A5, SLC28A2-AS1, SLC29A2, SLC2A1, SLC2A10, SLC30A6, SLC30A6-DT, SLC33A1, SLC35A5, SLC35E1, SLC36A1, SLC37A4, SLC38A1, SLC38A4-AS1, SLC39A1, SLC39A3, SLC3A2,
SLC41A2, SLC44A1, SLC44A2, SLC45A4, SLC46A2, SLC4A2, SLC50A1, SLC66A1LP, SLC66A3, SLC6A6, SLC7A8, SLC8A2, SLC9A1, SLC9A2, SLC9A8, SLC9B1, SLCO4A1, SLCO4C1, SLF2, SLITRK6, SMAD3, SMAGP, SMARCC2, SMARCD1, SMARCD2,
SMC1B, SMG7, SMG7-AS1, SMG8, SMIM12, SMIM14, SMIM14-DT, SMIM15, SMIM2-AS1, SMIM20, SMIM29, SMIM35, SMNDC1, SMPD1, SMPD3, SMURF2, SNAI3, SNAP23, SNAP47, SNAPC2, SNCAIP-AS3, SNCG, SNHG11, SNHG17, SNHG4,
SNHG5, SNHG7, SNORA13, SNORA48, SNORD101, SNORD118, SNORD15A, SNORD19, SNORD46, SNORD54, SNORD55, SNORD84, SNRNP27, SNRPA1, SNRPA1-DT, SNRPB, SNRPB2, SNRPD1, SNRPD3, SNRPE, SNX10-AS1, SNX11, SNX12, SNX15, SNX17,
SNX18, SNX30, SNX30-DT, SNX4, SNX5, SNX8, SOCS2, SOCS2-AS1, SOS1, SOST, SOWAHC, SOX12, SOX2, SOX2-OT, SP1, SP3, SP4, SP6, SPACA6, SPAG1, SPAG8, SPAG9, SPATA2, SPATS2, SPECC1,
SPEF1, SPEF2, SPEG, SPHK1, SPHK2, SPIN4, SPMAP2, SPNS1, SPOCD1, SPOP, SPOPL, SPPL2B, SPPL3, SPRED2, SPRY3, SPTB, SPTBN4, SQSTM1, SRCAP, SREBF2, SRFBP1, SRGAP1, SRI, SRP54, SRP72,
SRP72P2, SRP9, SRRM1, SRRM2, SRRM3, SRRT, SRSF4, SRSF5, SSBP1, SSBP2, SSH3, SSR4P1, SSTR5, SSTR5-AS1, SSX2IP, ST3GAL1, ST3GAL4, ST6GALNAC2, ST8SIA6, STAG2, STAMBPL1, STARD10, STAT1, STAT3, STAT6,
STAU2, STK16, STK17A, STK26, STK32C, STK4, STK4-DT, STK40, STMN1, STMN3, STMP1, STOML1, STON1-GTF2A1L, STRA6, STRADA, STRADB, STRN, STX10, STX16, STX16-NPEPL1, STX18, STX18-AS1, STX19, STX3, STX8,
STXBP1, SUCO, SUGCT, SUGP2, SUGT1, SUGT1-DT, SUGT1P3, SULT1A2, SULT2B1, SUPT16H, SUPT4H1, SUPT5H, SUSD6, SUV39H2, SVIP, SVOP, SYBU, SYCE3, SYCP2, SYDE2, SYMPK, SYNE1, SYNGAP1, SYNPO, SYNPR,
SYS1, SYS1-DBNDD2, SYT1, SYT12, SYT5, SYT7, SYT8, SYTL1, SYTL5, TAB1, TACC1, TACC3, TACO1, TACR1-AS1, TAF11, TAF1B, TAF1C, TAF3, TAF6, TAF8, TAF9B, TAFAZZIN, TARS1, TARS2, TAT,
TATDN3, TAX1BP1-AS1, TBC1D10A, TBC1D16, TBC1D22A, TBC1D30, TBC1D4, TBC1D8, TBC1D9, TBCB, TBCD, TBKBP1, TBL1X, TBL1XR1, TBL3, TBPL1, TBX2, TBX3, TBXAS1, TC2N, TCEA1, TCF12, TCF25, TCF7L2, TCHP,
TCP1, TDH-AS1, TDRD7, TDRKH, TDRKH-AS1, TECPR1, TEDC1, TEFM, TEKT3, Telomerase-vert, TERC, TERF2, TESMIN, TET2, TEX2, TEX9, TFAM, TFAP2A, TFAP2C, TFE3, TFF1, TFF3, TFPI2, TFRC, TGFA,
TGFB1, TGFBI, THADA, THAP12, THEM4, THOC1, THOC5, THRAP3, THRB, THSD4, THUMPD3-AS1, THYN1, TIAF1, TIGD6, TIGD7, TIMM10, TIMM29, TIMM9, TIMP1, TIPIN, TJP1, TJP2, TJP3, TK1, TLCD3B,
TLE3, TLN1, TM9SF2, TMBIM1, TMC7, TMC8, TMCC1, TMCC1-DT, TMCC2, TMCO6, TMED2, TMED7, TMED7-TICAM2, TMEM101, TMEM105, TMEM120A, TMEM127, TMEM129, TMEM132B, TMEM144, TMEM161B, TMEM161B-DT, TMEM164, TMEM167B, TMEM170A,
TMEM170B, TMEM179B, TMEM18, TMEM18-DT, TMEM181, TMEM184A, TMEM187, TMEM205, TMEM208, TMEM210, TMEM222, TMEM230, TMEM238L, TMEM242, TMEM250, TMEM37, TMEM41A, TMEM50B, TMEM52, TMEM52B, TMEM65, TMEM79, TMEM87B, TMEM91, TMEM94,
TMPO, TMPRSS11F, TMPRSS13, TMPRSS4, TMPRSS6, TMT1B, TMTC2, TMX4, TNFAIP1, TNFRSF18, TNK2, TNPO1, TNRC18, TOB2, TOM1, TOM1L2, TOMM22, TOMM40, TOMM6, TOP3B, TOR1A, TOR1AIP1, TOR3A, TOX4, TP53I11,
TP53TG5, TPD52, TPK1, TPM4, TPMT, TPRA1, TPRG1, TPRKB, TPT1, TRAF6, TRAF7, TRAK2, TRAM2, TRAM2-AS1, TRAPPC14, TRAPPC5, TRAPPC6B, TRAPPC8, TRAV13-2, TRDMT1, TREX2, TRG-AS1, TRIB1, TRIL, TRIM2,
TRIM3, TRIM36, TRIM37, TRIM4, TRIM46, TRIM47, TRIM52, TRIM56, TRIM69, TRIP4, TRMT1, TRMT2A, TRPM4, TRPV3, TRUB2, TSC2, TSC22D1, TSC22D1-AS1, TSC22D3, TSC22D4, TSEN54, TSFM, TSGA10, TSLIG3C, TSNARE1,
TSPAN10, TSPAN13, TSSC4, TSTD1, TSTD2, TTC21A, TTC32, TTC33, TTC36, TTC39A, TTC39A-AS1, TTC4, TTC41P, TTC5, TTK, TTLL12, TUBA1A, TUBA1B, TUBA1C, TUBB2A, TUBGCP3, TUFM, TUFT1, TUT1, TVP23B,
TWSG1, TWSG1-DT, TXNDC17, TXNDC9, TXNL4A, TXNRD2, TYMS, U2AF2, U2SURP, U2SURP-AS1, UACA, UBA2, UBA52, UBALD1, UBB, UBC, UBE2E1, UBE2I, UBE2I-AS1, UBE2J2, UBE2L3, UBE2Q1, UBE2Q2, UBE2Z, UBL4A,
UBOX5, UBR5, UBTF, UBXN1, UCHL5, UEVLD, UFL1, UFSP1, UHRF1, ULK3, UMODL1, UNC13D, UNC50, UNC5B-AS1, UNC80, UNK, UPK3B, UQCC1, UQCC6, URGCP, URGCP-MRPS24, USP1, USP2, USP2-AS1, USP27X,
USP27X-DT, USP3, USP30, USP37, USP38, USP38-DT, USP42, USPL1, UTP3, UTP4, UTP6, UVSSA, VAMP2, VAMP8, VAPB, VARS2, VASP, VAV1, VAV2, VAX2, VDAC2, VEGFA, VEPH1, VEZF1, VGF,
VILL, VKORC1, VMA12, VMP1, VPS11, VPS13C, VPS25, VPS29, VPS33B, VPS33B-DT, VPS35L, VPS45, VPS51, VPS52, VPS53, VPS72, VPS9D1, VRTN, VSIG10, VTA1, VTRNA1-1, VTRNA1-3, VWA7, VWDE, WARS1,
WASF3, WBP4, WDFY1, WDPCP, WDR11, WDR11-DT, WDR13, WDR25, WDR31, WDR36, WDR43, WDR44, WDR45B, WDR70, WEE2-AS1, WHR1, WNT11, WSB2, WWC1, WWC3, WWOX, WWP1, WWTR1, WWTR1-AS1, XKR9,
XPC, XPOT, XRCC3, XTBD1, XXYLT1, XXYLT1-AS1, XYLB, YBX1, YBX3, YDJC, YEATS2, YIPF2, YJU2, YME1L1, YTHDC1, YTHDF1, YTHDF2, YWHAB, YWHAZ, Y_RNA, Z82244.2, Z93930.3, ZBED11, ZBTB22, ZBTB33,
ZBTB40, ZBTB41, ZBTB42, ZBTB45, ZBTB6, ZBTB7A, ZBTB7B, ZC2HC1C, ZC3H12A, ZC3H13, ZC3H18, ZC3H4, ZC3HC1, ZCCHC10, ZCCHC12, ZCCHC24, ZCCHC4, ZCWPW1, ZDHHC12, ZDHHC17, ZDHHC18, ZDHHC21, ZDHHC23, ZDHHC8, ZER1,
ZFAND4, ZFHX2, ZFP14, ZFP62, ZFYVE21, ZG16B, ZIC1, ZIC4, ZKSCAN1, ZKSCAN8, ZMAT1, ZMAT3, ZMIZ1, ZMIZ1-AS1, ZMYM2, ZMYM5, ZMYND8, ZNF106, ZNF133, ZNF142, ZNF148, ZNF16, ZNF165, ZNF185, ZNF205,
ZNF212, ZNF213, ZNF213-AS1, ZNF217, ZNF221, ZNF223, ZNF225, ZNF225-AS1, ZNF232, ZNF232-AS1, ZNF239, ZNF25, ZNF25-DT, ZNF250, ZNF252P, ZNF26, ZNF263, ZNF271P, ZNF276, ZNF280C, ZNF280D, ZNF281, ZNF282, ZNF292, ZNF3,
ZNF318, ZNF329, ZNF331, ZNF335, ZNF33A, ZNF341-AS1, ZNF350, ZNF354B, ZNF354C, ZNF385A, ZNF394, ZNF395, ZNF398, ZNF410, ZNF423, ZNF425, ZNF433, ZNF433-AS1, ZNF446, ZNF451, ZNF48, ZNF480, ZNF554, ZNF567, ZNF569,
ZNF570, ZNF572, ZNF579, ZNF580, ZNF581, ZNF589, ZNF592, ZNF609, ZNF641, ZNF644, ZNF652, ZNF652-AS1, ZNF672, ZNF687, ZNF689, ZNF692, ZNF692-DT, ZNF696, ZNF721, ZNF740, ZNF750, ZNF75A, ZNF76, ZNF764, ZNF775,
ZNF786, ZNF787, ZNF8, ZNF8-DT, ZNF8-ERVK3-1, ZNF808, ZNF821, ZNF823, ZNF839, ZNF845, ZNF860, ZNF879, ZNF892, ZNRF1, ZNRF2, ZRANB2, ZRANB2-DT, ZSCAN16-AS1, ZSCAN25, ZSCAN30, ZSCAN9, ZSWIM6, ZYX
